amino sugar catabolic process
Homo sapiens, Harmonizome dataset GO Biological Process Annotations 2025

The chemical reactions and pathways resulting in the breakdown of any amino sugar, sugars containing an amino group in place of a hydroxyl group. (Gene Ontology, GO_0046348)

Link: http://amigo.geneontology.org/amigo/term/GO:0046348
Set type: biological process
Association: gene-biological process associations from curated gene annotations
Measurement: association by literature curation

Genes (7):
ALDH1A1, AMDHD2, GNPDA1, GNPDA2, NAGK, NPL, RENBP
